Organism: Mus musculus
Source: miEAA, miRTarBase mature

microRNAs (8):
mmu-miR-466i-3p mmu-miR-329-3p mmu-miR-5135 mmu-miR-466f-3p mmu-miR-2861 mmu-miR-362-3p mmu-miR-3091-3p mmu-miR-1896

microRNA set: Cyb5r1
